ATF6 (activating transcription factor 6)
Homo sapiens, ChEA3 tissue library, urinary

Content: genes co-expressed with the factor in samples of this tissue

Co-expressed genes (299):
TANK, FEZ2, EXOC1, KLHL20, FOXN2, RP11-244H3.4, VRK2, MAP10, SH3GLB1, MBD4, STAM2, PDLIM5, EDEM3, ZMAT3, SLC10A7, UHMK1, ARHGAP29, BMP2K, ARL6IP5, BLZF1, ARFIP1, DNAJB14, PRKACB, IQGAP1, RAB3GAP2,
TNFSF4, NEK7, ANKRD28, STX12, MYNN, USO1, EPS15, ZNF148, VAMP4, EOGT, SLC30A1, PAK2, PIK3CA, SCFD2, RALGPS2, CDC73, NEK11, UBA3, CD200R1, CD302, RAP1GDS1, PPP4R3B, CAMSAP2, CFAP97, PDCD6IP,
TGFBR2, GOLGB1, TMEM184C, SUCO, SWAP70, SEC24B, VAMP3, SEC31A, CRIM1, AC096921.2, BTBD8, RPS6KC1, STRN, CLOCK, ZNF654, DCUN1D1, GORAB, USP53, ROCK2, S1PR1, CD58, RASA2, CTBS, SEL1L, NEMP2,
ATP2B4, SLC9B2, RP11-177C12.1, AC021106.1, RP11-216N14.7, RAPGEF2, GIMAP4, JAK1, RAB3GAP1, WDFY1, SLC35A5, MARCHF7, CNST, AFF1, HELQ, LXN, SLC66A3, ACKR4, TMEM43, KLHL27, MIER1, HEATR5B, METTL15P1, GNPDA2, RBM43,
GPR75, TLR1, EFCAB14, ZNF697, TIFA, ELOCP19, RP11-426K3.1, TRAK2, AC069063.2, RP11-767N6.2, RASAL2, SOCS5, MFSD8, P2RY13, CATSPERT, TBC1D5, RTN4, CALCRL, MAN1A2, GSK3B, LRRFIP1P1, LEPR, RIT1, TMEM14EP, APPL1,
TMPPE, AP3B1, ZBTB41, WDR47, AHCTF1, ASXL2, SLC25A24, ADGRL4, RP11-366M4.11, UBXN4, DENND1B, RP11-182I10.2, FPGT, VPS45, SCYL2, TDRD5, ODR4, FRYL, RP11-225N10.3, IL18R1, TLR4, BMPR2, RP4-657E11.10, RAPH1, POGLUT1,
USP48, MACO1, KCNAB1, RGS18, SEC24D, ADPRH, FASTKD2, RP11-537E18.1, TRAPPC11, TOR1AIP1, CNRIP1, DCAF6, MGAT4A, RPS26P21, CXCR6, NDUFAF4P4, AL132640.1, SOS1, AC026348.1, NAP1L4P1, GOLGA4, SLAIN2, NBEAL1, GOLPH3L, RP11-384A12.1,
AC023271.1, CCDC50, MTATP8P1, ACAP2, ARL5A, REEP3, CAST, KIF13A, TMEM87B, RP11-341N2.5, HSPBAP1, ARL8B, RNF144B, AC069063.1, SLC4A7, RFTN1, REST, GAB3, ASAP2, EEF1A1P32, RP11-397P13.7, ANXA2P1, RPL31P20, RP11-272L13.4, GFPT1,
TAF13, RP11-568G11.4, AC019070.1, PDCD10, MTND5P5, GCC2, DUTP1, PPP1CB, GASK1B, SRGN, RHOA, CRYBG3, RALB, ATP11B, GAPDHP33, ARSJ, PTGES3P2, CBX5P1, SCARB2, CDK17, SDAD1, GBP7, ARHGAP30, RBMS1, CATSPERE,
AC006994.1, CDKL4, RPS6KA3, SEPTIN10, C2orf76, RP11-586E1.1, CHMP3, RP11-479F13.1, CCRL2, MRPS10P2, ITGA6, KRCC1, MTND4P23, RESF1, TXNP6, C3orf49, AC079807.3, HSPE1P13, FHIP2A, MOB1A, TSLIG2, RP1-224A6.8, RPL12P20, RP11-17P16.2, SLC35F5,
FAM204BP, RP11-311B14.1, AC009302.2, SMARCAD1, RP11-456P18.2, FNDC3B, NBPF2P, HMGN1P8, ASTE1, LDHAP2, SLAMF6, UVRAG, CENPC, NDUFB4P1, RO60, GNG12, YBX1P3, AC074367.1, HSPE1P25, PTPN2P1, GBE1, KPNA4, FREM3, LRRC39, AASDH,
HTR5BP, RP11-453E17.4, ETAA1, KLHL2, MPZL1, ALS2, ITGA4, RP11-384L8.2, CYCSP4, PDS5A, VPS26BP1, AC010733.5, RABIF, RP11-390G14.1, PREPL, EEF1B2P8, AGFG1, CNOT6L, RP1-39G22.4, HNRNPA1P59, PLSCR2, RP11-553D4.2, RP11-780M14.1, RP11-537I16.2
